GO term: cis-Golgi network
Species: Gallus gallus
Database: Gene Ontology annotations
Description: The network of interconnected tubular and cisternal structures located at the convex side of the Golgi apparatus, which abuts the endoplasmic reticulum.
Identifier: GO:0005801
Synonyms: cis Golgi network
Parent terms: is a intracellular membrane-bounded organelle; part of Golgi apparatus
Child terms with annotated genes: cis-Golgi network membrane (8)
Aspect: cellular component
Evidence codes: IBA biological aspect of ancestor; IEA electronic annotation

Genes annotated directly: located in, IEA (21):
A0A8V1A189, B3GAT3, BCL9, COG3, FKTN, GBF1, GOLGA5, GOSR1, HOOK3, IFT20, MAN2A1, PIK3R1, RAB30, RAB7L1, RETREG1, SCFD1, TMED5, TRIP11, UBXN2A, YIPF6, YIPF7

Genes annotated directly: is active in, IBA (4):
KDELR3 GOLGB1 KDELR2 MAP6

Genes annotated directly: is active in, IBA | located in, IEA (4):
AKAP9, GOLGA2, LRPAP1, SLC35C2

Further genes annotated to more specific terms (7):
ATP2C1, PMEL, RAB18, RAB43, TMEM165, TRAPPC3, TRAPPC3L
